# G protein-coupled receptor dimeric complex

Organism: Homo sapiens
Source: Harmonizome dataset GO Cellular Component Annotations 2025
Set type: cellular component
Association: gene-cellular component associations from curated gene annotations
Measurement: association by literature curation

Genes (7):
CALCRL GABBR1 GABBR2 GPR156 GRM1 RAMP2 RAMP3

Link: http://amigo.geneontology.org/amigo/term/GO:0038037
